Organism: Canis lupus familiaris
Source: Gene Ontology annotations
Aspect: biological process
Evidence codes: IEA electronic annotation; ISS sequence or structural similarity

Genes annotated directly (1):
- CLN3 (CLN3 lysosomal/endosomal transmembrane protein, battenin): involved in, IEA; ISS

Further genes annotated to more specific terms (5):
PTGER2, LETM1, MICU1, ARHGEF2, SLC25A23

GO term: regulation of cellular response to osmotic stress
Any process that modulates the frequency, rate or extent of the cellular response to osmotic stress.
Identifier: GO:0106049
Parent terms: is a regulation of response to osmotic stress; is a regulation of cellular response to stress
Regulates: regulates cellular response to osmotic stress
Child terms with annotated genes: regulation of cellular hyperosmotic salinity response (3); regulation of intrinsic apoptotic signaling pathway in response to osmotic stress (2)
